# carcinoma

Organism: Xenopus tropicalis
Source: Alliance of Genome Resources disease annotations
Further genes annotated only to more specific terms: 1324
Evidence codes: IEA electronic annotation

A cell type cancer that has material basis in abnormally proliferating cells derives from epithelial cells.

Associated genes (105):
- mef2d (myocyte enhancer factor 2D): implicated via orthology, IEA based on Mef2 (Dme)
- raf1 (Raf-1 proto-oncogene, serine/threonine kinase): implicated via orthology, IEA based on Raf (Dme)
- dusp10 (dual specificity phosphatase 10, gene 1): implicated via orthology, IEA based on puc (Dme)
- jup (junction plakoglobin): implicated via orthology, IEA based on arm (Dme)
- stk4 (serine/threonine kinase 4): implicated via orthology, IEA based on hpo (Dme)
- llgl2 (LLGL2, scribble cell polarity complex component): implicated via orthology, IEA based on l(2)gl (Dme)
- ctns (cystinosin, lysosomal cystine transporter): implicated via orthology, IEA based on ERS1 (Sce)
- wwtr1 (WW domain containing transcription regulator 1): implicated via orthology, IEA based on yki (Dme)
- matk (megakaryocyte-associated tyrosine kinase): implicated via orthology, IEA based on Csk (Dme)
- notch1 (notch 1 receptor): implicated via orthology, IEA based on N (Dme)
- stx7 (syntaxin 7): implicated via orthology, IEA based on Syx7 (Dme)
- dlg4 (discs, large homolog 4): implicated via orthology, IEA based on dlg1 (Dme)
- egfr (epidermal growth factor receptor): implicated via orthology, IEA based on Egfr (Dme)
- pdgfrb (platelet-derived growth factor receptor, beta polypeptide): implicated via orthology, IEA based on Pvr (Dme)
- dlg2 (discs large homolog 2): implicated via orthology, IEA based on dlg1 (Dme)
- pdgfra (platelet derived growth factor receptor alpha): implicated via orthology, IEA based on Pvr (Dme)
- rab5c (RAB5C, member RAS oncogene family): implicated via orthology, IEA based on Rab5 (Dme)
- alpi.2 (alkaline phosphatase, intestinal, gene 2): implicated via orthology, IEA based on PHO8 (Sce)
- insr (insulin receptor): implicated via orthology, IEA based on InR (Dme)
- map2k7 (mitogen-activated protein kinase kinase 7): implicated via orthology, IEA based on hep (Dme)
- socs4 (suppressor of cytokine signaling 4): implicated via orthology, IEA based on Socs36E (Dme)
- fat4 (FAT atypical cadherin 4): implicated via orthology, IEA based on ft (Dme)
- rras2 (RAS related 2): implicated via orthology, IEA based on Ras64B (Dme)
- dlg1 (discs, large homolog 1): implicated via orthology, IEA based on dlg1 (Dme)
- rras (RAS related): implicated via orthology, IEA based on Ras64B (Dme)
- krasl (KRAS proto-oncogene, GTPase like): implicated via orthology, IEA based on Ras85D (Dme)
- alpi (alkaline phosphatase, intestinal, gene 1): implicated via orthology, IEA based on PHO8 (Sce)
- socs5 (suppressor of cytokine signaling 5): implicated via orthology, IEA based on Socs36E (Dme)
- kdrl (kinase insert domain receptor like): implicated via orthology, IEA based on Pvr (Dme)
- LOC100485160 (protocadherin-20): implicated via orthology, IEA based on shg (Dme)
- erbb3 (erb-b2 receptor tyrosine kinase 3): implicated via orthology, IEA based on Egfr (Dme)
- stx12 (syntaxin 12): implicated via orthology, IEA based on Syx7 (Dme)
- mink1 (misshapen-like kinase 1): implicated via orthology, IEA based on msn (Dme)
- pcdh7 (protocadherin 7): implicated via orthology, IEA based on shg (Dme)
- prkci (protein kinase C iota): implicated via orthology, IEA based on aPKC (Dme)
- ing1 (inhibitor of growth family member 1): implicated via orthology, IEA based on CG7379 (Dme)
- snai1 (snail family zinc finger 1): implicated via orthology, IEA based on sna (Dme)
- tnfsf13 (TNF superfamily member 13): implicated via orthology, IEA based on egr (Dme)
- phc3 (polyhomeotic homolog 3): implicated via orthology, IEA based on ph-d (Dme), ph-p (Dme)
- dlg3 (discs, large homolog 3): implicated via orthology, IEA based on dlg1 (Dme)
- phc1 (polyhomeotic homolog 1): implicated via orthology, IEA based on ph-d (Dme), ph-p (Dme)
- rab5a (RAB5A, member RAS oncogene family): implicated via orthology, IEA based on Rab5 (Dme)
- mef2c (MADS box transcription enhancer factor 2, polypeptide C (myocyte enhancer factor 2C)): implicated via orthology, IEA based on Mef2 (Dme)
- phc2 (polyhomeotic homolog 2): implicated via orthology, IEA based on ph-p (Dme)
- ing2 (inhibitor of growth family member 2): implicated via orthology, IEA based on CG7379 (Dme)
- kdr (kinase insert domain receptor): implicated via orthology, IEA based on Pvr (Dme)
- stk3 (serine/threonine kinase 3): implicated via orthology, IEA based on hpo (Dme)
- flt3 (fms related tyrosine kinase 3): implicated via orthology, IEA based on Pvr (Dme)
- igf1r (insulin like growth factor 1 receptor): implicated via orthology, IEA based on InR (Dme)
- rab5d (RAB5D, member RAS oncogene family): implicated via orthology, IEA based on Rab5 (Dme)
- llgl1 (LLGL1, scribble cell polarity complex component): implicated via orthology, IEA based on l(2)gl (Dme)
- tnik (TRAF2 and NCK interacting kinase): implicated via orthology, IEA based on msn (Dme)
- snai2 (snail family transcriptional repressor 2): implicated via orthology, IEA based on sna (Dme)
- scrib (scribbled planar cell polarity protein): implicated via orthology, IEA based on scrib (Dme)
- kras (KRAS proto-oncogene, GTPase): implicated via orthology, IEA based on Ras85D (Dme)
- akt2 (v-akt murine thymoma viral oncogene homolog 2): implicated via orthology, IEA based on Akt (Dme)
- pcdh1 (protocadherin 1): implicated via orthology, IEA based on shg (Dme)
- rpl14 (ribosomal protein L14): implicated via orthology, IEA based on RpL14 (Dme)
- vps25 (vacuolar protein sorting 25 homolog): implicated via orthology, IEA based on Vps25 (Dme)
- araf (A-Raf proto-oncogene, serine/threonine kinase): implicated via orthology, IEA based on Raf (Dme)
- notch3 (notch 3): implicated via orthology, IEA based on N (Dme)
- lats2 (large tumor suppressor kinase 2): implicated via orthology, IEA based on wts (Dme)
- s1pr2 (sphingosine-1-phosphate receptor 2): implicated via orthology, IEA based on s1pr2 (Dre)
- scd (stearoyl-CoA desaturase (delta-9-desaturase)): implicated via orthology, IEA based on Scd (Rno)
- myc (MYC proto-oncogene, bHLH transcription factor): implicated via orthology, IEA based on Myc (Dme)
- ctnnb1 (catenin beta 1): implicated via orthology, IEA based on arm (Dme)
- alpl (alkaline phosphatase, liver/bone/kidney): implicated via orthology, IEA based on PHO8 (Sce)
- sall2 (spalt-like transcription factor 2): implicated via orthology, IEA based on salm (Dme)
- ube3a (ubiquitin protein ligase E3A (human papilloma virus E6-associated protein, Angelman syndrome)): implicated via orthology, IEA based on UBE3A (Hsa)
- csf1r (colony stimulating factor 1 receptor): implicated via orthology, IEA based on Pvr (Dme)
- yap1 (Yes associated protein 1): implicated via orthology, IEA based on yki (Dme)
- hpgd (15-hydroxyprostaglandin dehydrogenase): implicated via orthology, IEA based on Hpgd (Rno)
- slc30a7 (solute carrier family 30 (zinc transporter), member 7): implicated via orthology, IEA based on ZnT86D (Dme)
- stk11 (serine/threonine kinase 11): implicated via orthology, IEA based on Lkb1 (Dme)
- hras (HRas proto-oncogene, GTPase): implicated via orthology, IEA based on Ras85D (Dme)
- nras (neuroblastoma RAS viral (v-ras) oncogene homolog): implicated via orthology, IEA based on Ras85D (Dme)
- dll3 (delta like canonical Notch ligand 3): implicated via orthology, IEA based on Delta (Dme)
- map4k4 (mitogen-activated protein kinase kinase kinase kinase 4): implicated via orthology, IEA based on msn (Dme)
- csk (C-terminal Src kinase): implicated via orthology, IEA based on Csk (Dme)
- sall3 (spalt-like transcription factor 3): implicated via orthology, IEA based on salm (Dme), salr (Dme)
- dusp10.2 (dual specificity phosphatase 10, gene 2): implicated via orthology, IEA based on puc (Dme)
- notch2 (notch 2): implicated via orthology, IEA based on N (Dme)
- birc2 (baculoviral IAP repeat containing 2): implicated via orthology, IEA based on Diap1 (Dme)
- dll4 (delta-like 4): implicated via orthology, IEA based on Delta (Dme)
- braf (B-Raf proto-oncogene, serine/threonine kinase): implicated via orthology, IEA based on Raf (Dme)
- sall1 (spalt-like transcription factor 1): implicated via orthology, IEA based on salm (Dme), salr (Dme)
- LOC100491469 (tyrosine-protein kinase Srms): implicated via orthology, IEA based on Src64B (Dme)
- insrr (insulin receptor related receptor): implicated via orthology, IEA based on InR (Dme)
- tsg101 (tumor susceptibility 101): implicated via orthology, IEA based on TSG101 (Dme)
- erbb2 (erb-b2 receptor tyrosine kinase 2): implicated via orthology, IEA based on Egfr (Dme)
- nkap (NFKB activating protein): implicated via orthology, IEA based on Nkap (Dme)
- pcdh20 (protocadherin 20): implicated via orthology, IEA based on shg (Dme)
- rab5b (RAB5B, member RAS oncogene family): implicated via orthology, IEA based on Rab5 (Dme)
- mef2a (myocyte enhancer factor 2A): implicated via orthology, IEA based on Mef2 (Dme)
- flt4 (fms related tyrosine kinase 4): implicated via orthology, IEA based on Pvr (Dme)
- nrk (Nik related kinase): implicated via orthology, IEA based on msn (Dme)
- erbb4 (erb-b2 receptor tyrosine kinase 4): implicated via orthology, IEA based on Egfr (Dme)
- kit (KIT proto-oncogene receptor tyrosine kinase): implicated via orthology, IEA based on Pvr (Dme)
- akt1 (AKT serine/threonine kinase 1): implicated via orthology, IEA based on Akt (Dme)
- lats1 (large tumor suppressor kinase 1): implicated via orthology, IEA based on wts (Dme)
- pcdh11x (protocadherin 11 X-linked): implicated via orthology, IEA based on shg (Dme)
- ptk6 (protein tyrosine kinase 6): implicated via orthology, IEA based on Src64B (Dme)
- dll1 (delta-like 1): implicated via orthology, IEA based on Delta (Dme)
- sall4 (spalt-like transcription factor 4): implicated via orthology, IEA based on SALL4 (Hsa), salm (Dme), salr (Dme)
- prkcz (protein kinase C zeta): implicated via orthology, IEA based on Prkcz (Rno), aPKC (Dme)

Identifier: DOID:305
Synonyms: anaplastic carcinoma; anaplastic carcinomas; Carcinomas; Carcinomatoses; Carcinomatosis; epithelial cancer
Parent terms: is a cell type cancer; is a Glandular and Epithelial Neoplasms
Child terms with annotated genes: small cell carcinoma (60); salivary gland carcinoma (4); gastrointestinal carcinoma (1); colorectal carcinoma (152); adenoid cystic carcinoma (10); tongue carcinoma (1); prostate carcinoma (139); esophageal carcinoma (151); vulva carcinoma (4); colon carcinoma (83); parathyroid carcinoma (1); head and neck carcinoma (64); squamous cell carcinoma (329); neuroendocrine carcinoma (55); ovary epithelial cancer (80); laryngeal carcinoma (30); transitional cell carcinoma (88); endometrial carcinoma (92); cervix carcinoma (37); adenocarcinoma (1003); papillary carcinoma (5); embryonal carcinoma (14); skin carcinoma (31); breast carcinoma (219); bronchus carcinoma (393); lung carcinoma (411); adrenal carcinoma (1); thyroid gland carcinoma (48); ovarian carcinoma (55); bladder carcinoma (6); sarcomatoid carcinoma (2); renal carcinoma (256); mucoepidermoid carcinoma (4); large cell carcinoma (6); bile duct carcinoma (132); pancreatic carcinoma (124); small intestine carcinoma (2); nasal cavity carcinoma (2); gallbladder carcinoma (28); Ehrlich tumor carcinoma (2); stomach carcinoma (100); malignant cystadenoma (11); liver carcinoma (465); in situ carcinoma (141); nasopharynx carcinoma (54)
